GO term: heparin binding
Species: Sus scrofa
Database: Gene Ontology annotations
Description: Binding to heparin, a member of a group of glycosaminoglycans found mainly as an intracellular component of mast cells and which consist predominantly of alternating alpha-(1->4)-linked D-galactose and N-acetyl-D-glucosamine-6-sulfate residues.
Identifier: GO:0008201
Parent terms: is a glycosaminoglycan binding; is a sulfur compound binding
Aspect: molecular function
Evidence codes: IBA biological aspect of ancestor; IEA electronic annotation; ISS sequence or structural similarity

Genes annotated directly (2):
- TGFBR3 (transforming growth factor beta receptor 3): enables, ISS PMID:1333192
- LOC100520680 (platelet factor 4): enables, ISS

Genes annotated directly: enables, IEA (54):
- SLIT2 (slit guidance ligand 2)
- PLA2G2D (phospholipase A2 group IID)
- PCSK6 (proprotein convertase subtilisin/kexin type 6)
- APLP1 (amyloid beta precursor like protein 1)
- MDK (midkine)
- GPNMB (glycoprotein nmb)
- COL5A3 (collagen type V alpha 3 chain)
- LOC396700 (tryptase)
- EFEMP2 (EGF containing fibulin extracellular matrix protein 2)
- ELANE (elastase, neutrophil expressed)
- FGFR1 (fibroblast growth factor receptor 1)
- FBLN7 (fibulin 7)
- ADAMTS1 (ADAM metallopeptidase with thrombospondin type 1 motif 1)
- APP (amyloid beta precursor protein)
- RPL22 (ribosomal protein L22)
- SELP (selectin P)
- APOA5 (apolipoprotein A5)
- LIPH (lipase H)
- ANG (angiogenin)
- THBS3 (thrombospondin 3)
- PDCD5 (programmed cell death 5)
- FGFBP3 (fibroblast growth factor binding protein 3)
- CCDC80 (coiled-coil domain containing 80)
- MSTN (myostatin)
- AAMP (angio associated migratory cell protein)
- THBS1 (thrombospondin 1)
- SERPINE2 (serpin family E member 2)
- ADAMTS5 (ADAM metallopeptidase with thrombospondin type 1 motif 5)
- CRISPLD2 (cysteine rich secretory protein LCCL domain containing 2)
- TNXB (tenascin XB)
- PCOLCE2 (procollagen C-endopeptidase enhancer 2)
- COMP (cartilage oligomeric matrix protein)
- RSPO3 (R-spondin 3)
- LIPI (lipase I)
- SFRP1 (secreted frizzled related protein 1)
- APLP2 (amyloid beta precursor like protein 2)
- APOB (apolipoprotein B)
- ADAMTS15 (ADAM metallopeptidase with thrombospondin type 1 motif 15)
- FGFR4 (fibroblast growth factor receptor 4)
- FURIN (furin, paired basic amino acid cleaving enzyme)
- AZU1 (azurocidin 1)
- CXCL11 (C-X-C motif chemokine ligand 11)
- FGF10 (fibroblast growth factor 10)
- ADGRG1 (adhesion G protein-coupled receptor G1)
- MPO (myeloperoxidase)
- COL5A1 (collagen type V alpha 1 chain)
- CHRD (chordin)
- LRPAP1 (LDL receptor related protein associated protein 1)
- PTPRC (protein tyrosine phosphatase receptor type C)
- PCOLCE (procollagen C-endopeptidase enhancer)
- RTN4R (reticulon 4 receptor)
- POSTN (periostin)
- RSPO2 (R-spondin 2)
- F2 (coagulation factor II, thrombin)

Genes annotated directly: enables, IBA; IEA (8):
BSPH1, CCN2, ECM2, EVA1C, HBEGF, HRG, IMPG2, NDNF

Genes annotated directly: enables, IBA (10):
CCN1, CCN3, CCN4, CCN5, CCN6, COLQ, NELL1, PRELP, SLIT1, SLIT3

Genes annotated directly: enables, IEA; ISS (5):
- FGF1 (fibroblast growth factor 1)
- LPL (lipoprotein lipase)
- APOE (apolipoprotein E)
- VEGFA (vascular endothelial growth factor A)
- FBN1 (fibrillin 1)

Genes annotated directly: enables, ISS; IEA (4):
CLEC3B, CXCL8, PTN, AOC1
